# TBX5 (T-box transcription factor 5)

Organism: Homo sapiens
Source: ChEA3 tissue library, other lower GI
Content: genes co-expressed with the factor in samples of this tissue

Co-expressed genes (300):
PAICSP4, TEX47, ZNF804B, RP11-424I3.1, OR5P2, PPP1R3A, SOX21, LHX8, PAX9, AP000857.2, OR5E1P, TMPRSS11A, SOX2, OR5P3, DUTP3, RPL18AP14, OR5P4P, GRHL3, MTND4LP9, DPPA2P1, IL1RAPL2, HNRNPCP6, ANKRD20A10P, CAPNS2, TXNP5,
USP9YP28, IBSP, CTB-56J15.1, FBN2, AGKP1, RPS3AP42, RP11-292B8.2, LDHAL6DP, YWHAQP9, TEX15, GPR87, VN1R76P, OFD1P4Y, RANP2, RP11-119H12.4, CAPNS1P1, DMRTA2, TP63, RBM17P3, GPR139, OR52E7P, TATDN2P3, SDAD1P4, FAT3, RBM17P2,
PTPRZ1, RP11-656G20.1, NDUFB4P2, NFU1P2, RP11-232D9.4, COL21A1, HINT2P1, SLITRK6, ST13P16, AC002127.2, CFL1P7, DNAJA1P4, DRD1, GABRA1, IL1RAPL1, RP11-479F13.1, RP11-119H12.3, PSMA6P1, RAD51AP2, RP1-62D2.4, CDY4P, RP11-169K19.1, RP11-777B9.5, CTC-830E23.1, RP6-60B16.1,
RP11-556O9.3, EIF4A1P12, RP11-160H12.3, SNX2P2, OVCH2, SERPINE4P, NWD2, SGO1P1, LUZP2, CTD-2530H12.5, RP11-111A24.2, GOT2P1, OR5P1P, KRT4, RP11-777B9.1, OXGR1, AC098592.7, SLITRK5, RP1-106C24.1, NKX6-1, AC005307.3, HNRNPA1P72, RARB, FAT4, SCEL,
LRRTM3, RP11-576C2.1, RPL17P19, SEPTIN14P12, CENPUP2, ACTR6P1, GFRA1, FOXP2, CTD-2146O16.1, RP11-87N24.1, MTND6P32, RP11-673D15.8, RP11-311B14.1, SCN7A, PSMA6P4, SLC66A2P1, NEK4P1, PKP1, NEUROD4, NDUFB11P1, PDE5A, ZNF385D, TBX18, AC019070.1, ZNF285CP,
RP11-526I8.2, EFL1P1, AC133141.1, RP11-5N19.3, LSM1P1, BMP15, SH3GL3, MTCYBP32, ARPP21, ZMAT4, RP11-209D20.2, FAM47A, SRY, ELF5, H1-6, R3HDM2P1, RP11-459D20.1, MAGEE2, ALK, MEOX2, RP11-395M19.1, SNRPGP1, RPS15AP3, TRBV18, RP11-296O14.1,
CNTNAP4, RP11-484D4.3, KATNBL1P2, ELAVL2, RBM17P1, KIAA0408, RP11-491H9.3, RPL23AP33, RP11-329N22.2, C1QL4, RP11-753G20.2, COL20A1, RP11-618N24.1, GPR22, NACAP5, RBMS3, KCNT2, MRGPRX4, ANXA1, RP11-21C4.5, PPIAL4D, GS1-388B5.3, SGO1P2, ZSCAN5C, OR7K1P,
OR7E109P, RP11-467L19.11, AC111200.7, AC009506.2, RP11-342L8.2, AC015922.5, B3GNT2P1, EPHA3, CNTNAP2, RP11-415D17.1, HSPA8P16, RP11-1008M1.1, OOSP2, MTCYBP2, TAS2R38, HADHAP1, BCLAF1P2, RP11-381E24.4, RP11-173A8.2, FRMPD4, RP11-17G11.1, SLC5A7, RP11-340I6.5, AC021876.4, HIGD1AP17,
NDUFS5P1, JAKMIP2, MTND6P3, PCDH18, RP11-763B22.11, ZNF804A, CADM2, RP11-261B23.2, MTND1P6, ELOBP4, KCNH8, RP11-345E19.2, STOX2, HAUS1P3, SEMA3C, NUDT19P4, RBM22P1, RP11-54I5.1, GAPDHP55, CYTL1, TMEFF2, HS6ST2, CT62, IGSF21, RP5-1173P7.1,
LRIT2, PLAG1, EGFEM1P, GABRB1, RP11-253I19.4, NRXN1, ABC7-42418200C9.1, HS3ST5, GRIK3, RP11-762B21.5, GABRB2, NRK, NPM1P8, CTD-2339M3.1, FBN1, HAPLN1, NTRK2, RNF11P2, RPE65, RPA2P1, CISD1P1, PGAM1P9, RP1-138B7.4, RP11-638L3.2, MTND1P24,
PKMP1, NEXMIF, CTC-303L1.1, RP11-328J14.2, DUTP2, ACTR3BP4, MDGA2, RP11-211N8.6, AC159540.14, CTD-2566J3.2, SSBP2, SPARCL1, AC009474.1, RP11-797J4.1, AMELX, IRS4, MAPK10, WDR49, RP11-75A9.1, TMEM212, DSCAM, PEG3, HMGB2P1, RP11-353J17.3, CA10,
SORCS3, ASCL1, SHH, RP11-90E9.1, CTD-2266L18.1, MESTP4, NMTRQ-TTG12-1, SIM2, CALN1, CDK6, GRAMD4P3, KCNQ5, ARL2BPP5, DLG2, PRDX2P1, HMGB1P28, HMGCLL1, SLC35F1, GLYATL1P2, RP11-351O1.3, PPP1R12A, THAP12P4, CDH26, PDE1C, HDAC1P1
